ZNF705A (zinc finger protein 705A)
Homo sapiens, ChEA3 tissue library, circulatory

Content: genes co-expressed with the factor in samples of this tissue

Co-expressed genes (300):
FAM90A1, THAP8, AC005077.14, AC006987.6, ASMTL, CARD9, ARSA, C17orf100, SCNN1D, RHBDF1, ADAMTS13, ANKRD24, FAM53A, RP11-216L13.17, TMEM240, HEXIM2, RRAS, EVI5L, LRRC75B, C11orf68, FAM86MP, AC090958.5, MAN2B1, TMEM115, NFKBIL1,
TMCC2, ALOX12, HSD17B1P1, INCA1, FBXL9P, AC004754.3, SUMO2P17, PGLS, WDR25, LOXL2, MAP3K10, SPATA25, KIF28P, CACNB1, SHISA4, RP4-740C4.5, KRTAP5-2, VPS37D, RP11-330H6.5, METTL25B, CEL, RHBDD3, MIER2, RP11-229P13.27, HSFX1,
CC2D1A, FAM86FP, ROGDI, VPS9D1, AC112497.1, CYSRT1, FBXW9, SAXO4, TH, P4HB, AC145212.2, HPX, PLD3, NAGLU, GRN, RP11-599B13.6, C19orf81, SPRN, MAPK7, PLCH2, CDK2AP2P2, AL513122.1, KLHDC9, PARS2, SEMA4G,
HCFC1R1, TBC1D3P5, GPR108, MUC20P1, PCSK4, TRIP6, RFNG, TMEM175, PIGZ, HSD17B1, MAN2B2, TSSK6, PEX11G, MAMSTR, SNPH, CAMTA2, TSNAXIP1, TEKT4P2, NLRX1, ACBD4, DUX4L9, SLC39A13, ANKRD34A, ANO7L1, GAA,
CEND1, FRS3, FOXA1, TRBJ2-7, C11orf91, SLC25A42, GGT1, TRBV30, RGS11, CCDC183, CTD-2135J3.4, GJD3, ZDHHC1, PANX2, COL4A6, RP11-302M6.4, NYAP1, AC018755.16, TMX2-CTNND1, CST3, GIPC1, TTLL11, RP11-178C3.8, CBLN3, ABHD8,
ZNF425, TMEM42, PFN1P6, CCDC154, CFAP184, LHPP, CERS1, PPP2R5B, TICAM1, MMP25, GRINA, LRRC66, GAMT, ZBTB7B, HBQ1, NACAD, GGN, DUX4L50, B4GALT7, GPAA1P1, OXLD1, RP11-579D7.8, PHC1P1, NLGN2, GNPTG,
F8A2, RP11-34P13.16, TMEM59L, ZNF653, SDF4, NHLRC1, ZNF319, FCHSD1, PDLIM4, RP4-816N1.8, MYL5, LIN37, ZGLP1, IGSF23, ZNF497, R3HDM4, MIR1199, TSPEAR, SPATA20, SLC38A10, RP11-290H9.2, ERBB2, ZBTB4, CBARP, ALG1L6P,
CPLANE2, RP11-927P21.7, PPP1R3F, JOSD2, OCEL1, IFT27, HCG4P3, RAB5C, PLOD3, TBKBP1, FKBP8, RP5-878I13.2, BCAN, MMP17, FAM234A, PPP1R12C, RP11-434D2.10, IMPDH1P10, CDC42EP2, HSD11B1L, RP11-182J1.14, HDAC11, MYPOP, HGS, CCDC71,
RP4-669P10.19, STOML1, ASIC3, PDLIM7, TG, SOX15, DPP7, DAGLA, ANO7, CYB5D2, SLC9A1, CTC-281F24.5, RPL36P4, POU4F3, REEP6, ATP6V0A4, SYT3, HCG9P5, AHRR, CACNG6, IDUA, OSBPL5, MADCAM1, UCN, RAB24,
LMTK1, DXO, ANKRD35, AC145212.1, TUBG2, RP11-5A19.5, AC129492.1, ACSF2, TMEM161A, HPS1, RP1-300I2.2, AC003682.17, USP20, IQSEC2, SRC, PRSS3, APBB1, RAB11FIP5, MEF2B, STK36, RP11-632K20.6, FLYWCH2, LRPAP1, ARL8A, RBCK1,
NDST2, SSR4P1, CD276, ZNF446, CFAP119, FAM50B, TPBGL, FAM3D, PHOSPHO1, BORCS8-MEF2B, NAPA, NAT9, PPAN-P2RY11, NUMBL, SLC16A3, PLPPR3, URAHP, SLC9A5, BORCS6, TMPRSS6, TULP2, TRIM46, ABCD1, SIN3B, ATP6V1G1P3,
TMEM256-PLSCR3, ABCG4, HAGHL, TSC22D4, PDIA2, ZFP41, RP11-540D14.8, GRID2IP, TBC1D3D, SPHK2, RELL2, TTLL1, SMPD1, LRSAM1, PCYOX1L, KRTAP5-1, LMTK3, GLI4, GDF1, TSSK5P, TPRA1, RP11-100G15.7, MMP24OS, RHBDL1, SPPL2B
